Organism: Mus musculus
Source: Gene Ontology annotations
Aspect: biological process
Evidence codes: IBA biological aspect of ancestor; IDA direct assay; IMP mutant phenotype

Genes annotated directly (6):
- Ext1 (exostosin glycosyltransferase 1): acts upstream of or within, IMP PMID:26491162; IMP PMID:32201365
- Hpse (heparanase): involved in, IDA (part of establishment of endothelial barrier; part of protein transmembrane transport) PMID:27026367; IMP (part of establishment of endothelial barrier; part of protein transmembrane transport) PMID:27026367
- Hs2st1 (heparan sulfate 2-O-sulfotransferase 1): acts upstream of or within, IMP PMID:11457822
- Hs3st3a1 (heparan sulfate (glucosamine) 3-O-sulfotransferase 3A1): acts upstream of or within, IMP PMID:38944161
- Hs3st3b1 (heparan sulfate (glucosamine) 3-O-sulfotransferase 3B1): acts upstream of or within, IMP PMID:38944161
- Naglu (alpha-N-acetylglucosaminidase (Sanfilippo disease IIIB)): acts upstream of or within, IMP PMID:12111813; IMP PMID:25267636; IMP PMID:29624734 | involved in, IBA

Further genes annotated to more specific terms (10):
- Ext2 (exostosin glycosyltransferase 2)
- Angpt1 (angiopoietin 1)
- Ndst1 (N-deacetylase/N-sulfotransferase (heparan glucosaminyl) 1)
- Idua (iduronidase, alpha-L)
- Slc10a7 (solute carrier family 10 (sodium/bile acid cotransporter family), member 7)
- Xylt2 (xylosyltransferase II)
- Ndst2 (N-deacetylase/N-sulfotransferase (heparan glucosaminyl) 2)
- Ndst3 (N-deacetylase/N-sulfotransferase (heparan glucosaminyl) 3)
- Ndst4 (N-deacetylase/N-sulfotransferase (heparin glucosaminyl) 4)
- Glce (glucuronyl C5-epimerase)

GO term: heparin proteoglycan metabolic process
The chemical reactions and pathways involving heparin proteoglycans, which consist of a core protein linked to a heparin glycosaminoglycan. The heparin chain is composed of the repeating disaccharide unit beta-(1,4)-N-acetyl-D-glucosamine-alpha-(1,4)-hexuronic acid, the former being either sulfated or deacetylated on its amino group as well as sulfated on one of its hydroxyl groups, and the latter being e a mixture of sulfated and nonsulfated D-glucuronic and L-iduronic acids. Heparin is similar to heparan sulfate but it contains more N-sulfate and O-sulfate groups. Heparin proteoglycans are stored selectively in the secretory granules of mammalian mast cells.
Identifier: GO:0030202
Synonyms: heparin metabolism
Parent terms: is a proteoglycan metabolic process
Child terms with annotated genes: heparin proteoglycan biosynthetic process (10); heparin proteoglycan catabolic process (1)
